OMIM Gene-Disease Associations
Organism: Homo sapiens
Source: Harmonizome
Disease- or phenotype-causing gene mutations for heritable human diseases or phenotypes curated from biomedical publications

## amelogenesis imperfecta, type iia1
Genes: KLK4

## spinocerebellar ataxia, x-linked 5
Genes: SCAX5

## chromosome 5q12 deletion sydrome
Genes: DEL5Q12

## muscular dystrophy, limb-girdle, type 2d
Genes: SGCA

## muscular dystrophy-dystroglycanopathy (limb-girdle), type c, 3
Genes: POMGNT1

## polyposis syndrome, hereditary mixed, 2
Genes: BMPR1A

## epilepsy, generalized, with febrile seizures plus, type 4
Genes: GEFSP4

## cap myopathy 2
Genes: TPM2

## larsen-like syndrome
Genes: LRSL

## chromosome 16p13.3 deletion syndrome
Genes: DEL16P13.3

## neuropathy, inflammatory demyelinating
Genes: PMP22

## muscular dystrophy-dystroglycanopathy (limb-girdle), type c, 4
Genes: FKTN

## {inflammatory bowel disease 26}
Genes: IBD26

## myopathy, myofibrillar, 2
Genes: CRYAB

## phosphoglycerate kinase 1 deficiency
Genes: PGK1

## scapuloperoneal syndrome, myopathic type
Genes: MYH7

## {aids, delayed/rapid progression to}
Genes: KIR3DL1

## glomerulosclerosis, focal segmental, 2
Genes: TRPC6

## methylmalonic aciduria, cbld type, variant 2
Genes: MMADHC

## minicore myopathy with external ophthalmoplegia
Genes: RYR1

## nephronophthisis-like nephropathy 1
Genes: XPNPEP3

## chromosome 17q23.1-q23.2 deletion syndrome
Genes: DEL17Q23.1Q23.2

## pontocerebellar hypoplasia, type 8
NT MGI. (Human Disease Ontology, DOID_0060277)
Genes: CHMP1A

## {alkaline phosphatase, plasma level of, qtl3}
Genes: ALPQTL3

## {nasopharyngeal carcinoma 1}
Genes: NPC1

## ?inflammatory skin and bowel disease, neonatal, 1
Genes: ADAM17

## myopathy with lactic acidosis, hereditary
Genes: ISCU

## coloboma of optic nerve
OMIM mapping confirmed by DO. [SN]. (Human Disease Ontology, DOID_11975)
Genes: PAX6

## palmoplantar hyperkeratosis and true hermaphroditism
Genes: RSPO1

## 46xy sex reversal 7
Genes: DHH

